RPS27
Homo sapiens, miEAA, NPInter mature

microRNAs (5):
hsa-miR-877-3p, hsa-miR-100-5p, hsa-miR-502-5p, hsa-miR-331-3p, hsa-miR-455-3p
